# neural crest

Organism: Homo sapiens
Source: Harmonizome dataset TISSUES Text-mining Tissue Protein Expression Evidence Scores
Set type: tissue
Association: protein-tissue associations from automated text-mining of biomedical literature
Measurement: association by text-mining

The part of the ectoderm in a vertebrate embryo that lies on either side of the neural tube and develops into the cranial, spinal, and autonomic ganglia. (BRENDA Tissue and Enzyme Source Ontology, BTO_0001764)

Genes (667):
SOX10, PAX3, FOXD3, RET, EDNRB, B3GAT1, HOXA2, EDN3, WNT1, MYCN, HAND2, BMP4, MSX1, MITF, NF1, SOX9, NGF, SHH, FGF8, HOXA3, HOXB1, TFAP2A, PHOX2A, TYR, MSX2,
GDNF, NGFR, ASCL1, PHOX2B, SDHD, ZIC1, TCOF1, SDHB, FN1, DLX5, MNX1, SOX8, NES, TH, DLX6, DCT, NOG, SDHC, TMEM127, TWIST1, CDH2, NOTCH1, PAX7, CHRD, FOXC1,
SNAI2, PITX2, DBH, HOXB2, TBX1, ENO2, BMP2, HOXA1, ZIC5, SOX2, OLFM1, KITLG, TYRP1, HOXB5, WNT3A, DLX3, PRKAR1A, ZIC2, NRG1, HOXB3, BARX1, FGF1, NTF3, TGFB1, PLXNA2,
TNC, PAX9, UFD1, NEUROG1, PAX6, STMN2, PGLS, ISL1, CALCA, HAND1, NRTN, ZIC3, CDH7, NCAM1, PHACTR4, AP2B1, EPHB3, FGF3, BDNF, EDNRA, CDH19, GFAP, PDGFRA, ETS1, EFNB1,
SEMA3C, ERBB3, SEMA3A, NF2, KLHL29, CHD7, SIX1, TFAP2B, SOX5, ZNHIT2, TSPAN18, EYA1, RHOB, HOXB4, ZEB2, PNMT, FGFR2, FOXN3, EDN1, SEMA3F, MYF5, OTX2, GLI1, SIX4, PAX1,
FGF2, KCTD15, FOXRED1, GBX2, GLB1, MECOM, LEF1, NUMBL, ECE1, FOXS1, FGFR1, TGFBR2, WNT6, NANOG, GJA1, GCM2, POU4F1, TFAP2C, ALX4, SST, FGF10, COL2A1, SDHAF2, NEUROG2, EFNB2,
SEMA3D, SRY, RHOV, FOXR1, KLF10, SYP, VCAN, ID2, CDH11, FZD3, CRABP1, HOXD1, SOX6, MYOCD, ARTN, DSPP, EPHA4, TBX2, ALX3, MYOD1, VIP, VGLL1, JAG1, LBX1, CHAT,
FLI1, FOXI1, CD44, ZCCHC24, NID1, BMPR1A, CITED2, CDH6, NRP1, SOX3, KIF1B, EWSR1, CHGA, GLI3, MED13L, PTCH1, BTBD16, GNS, DLX1, CYP26C1, SOX4, ANKRD13A, RUNX2, PTP4A2, EYA2,
NPS, BMP7, SOX1, ID3, HNF4A, PROM1, PAX2, RAC3, PLXNA4, RAC1, SIX2, WNT5A, CDH1, HOXA4, OSR2, SP5, CNBP, IHH, DES, TP53, FOXD2, TGFB2, MPZ, HOXD4, MRTFB,
SDHA, NRP2, DICER1, FOXF2, CXCL12, EPHB2, HOXB9, DUX4L4, DUX4L9, KLF4, L1CAM, TLX1, DTX4, RARS1, ADAM19, SMAD4, DKK2, ARID5B, SMAD2, RASA1, DRC5, LRIG3, TFAP2D, HEY1, CYP26B1,
CNTF, LMCD1, SMO, MLANA, MYH11, RNASE2, NOTCH2NLA, WNT7A, NOTCH2, FBLN1, ALK, ARID3B, INSRR, SLC24A5, EPHA7, GATA6, ELSPBP1, NTRK3, MESP1, SRF, WNT9A, SHOX2, GFRA1, PSPN, EGR2,
SPEG, CHAF1A, PRX, FOXN1, SNAI3, CASZ1, SLC6A2, HOXC8, KDM4A, WDR43, TBX10, PROKR1, ERBB4, NELL2, TAC1, CTNND1, CD177, ALDH1A2, RXRG, HOXD9, MAP1LC3B2, DLL1, MKX, FZD1, ARMCX3,
ELP1, TWIST2, FOXC2, POU3F2, SNAI1, CNN1, SEMA6B, PRR11, PRDM10, MAU2, REST, FRZB, FZD7, ACAN, PROK1, HOXD3, TSLIG1, VGLL2, SRRM1, HOXD8, GATA3, ZFPM2, SPON1, FGF4, DLK1,
NEFM, KERA, ELAVL3, TRIM11, FOXD4, PTP4A3, SEC23IP, MEF2C, EN1, ADAMTS20, NTF4, GATA2, NEUROD1, PLXND1, SEMA6A, DVL1, FGF9, PMP22, NKX2-5, EDN2, SLC17A5, ROBO2, HECTD1, TGFB3, ETV4,
ZIC4, HIRA, MDK, MICAL3, SNW1, CLMP, NPY, AJUBA, WNT11, LRP6, RIT2, ARVCF, SORBS3, FOXP2, SPRY1, DKK1, SMAD5, JARID2, ITGA5, PHC1, GATA4, MAFB, CYP26A1, CACNG4, MLLT11,
AKT1, ACHE, RBMS3, TAGLN, GNG3, UXS1, RGCC, HRAS, HACL1, NLRP10, CNTN6, TRHR, RBP1, CTBP1, DGCR6, NTRK1, FOXJ3, MAP2, EFNA4, KIT, TFAP2E, SLC45A2, MCAM, SF3B1, FGF17,
CTBP2, NPAT, CDC42, TLX3, LEO1, RHOU, DOC2A, NFIC, AXIN2, KIF3A, TDG, FUZ, CRKL, RTF1, NKX2-6, PLCB3, NEFL, PLXNA1, RBPJ, CTNNB1, CRABP2, FGFR3, EPHB1, TBX3, AEBP2,
NFIX, EFNA2, MCM8, HACD1, ARL6IP1, VANGL2, CRISPLD2, VGLL4, STC1, ZNF467, SLC25A19, LHX3, MEN1, SOX11, SMAD3, BAZ1B, FUT4, COL5A3, FOXN2, RASGEF1A, RCC2, MBP, GMNN, USF2, AEBP1,
B3GNT7, SIX3, COL8A2, EGLN3, GLI2, SAMD8, DUX4L8, BMP5, SOX13, PALD1, SFRP1, PBX1, CDH20, DGKH, STX17, ZNF74, FZD4, SRC, SATB2, BMPER, EPHB6, LYST, CFDP1, ADAM10, OFD1,
FOXG1, USF1, TLE4, HSPB8, KIF1A, PRTG, OLFM3, MMP2, PCGF1, HPS1, EZH1, ERBB2, SOX17, ALPP, KAZN, HIF1A, TBX6, PRKCZ, NUMB, URGCP, RORA, CTR9, LBX2, PAX8, NEO1,
MYH6, RECK, TIMP3, POU3F3, LGALS4, PAFAH1B2, EPHB4, DRAXIN, RARB, ECE2, SP7, ALPG, THY1, FST, ALPL, PCGF2, HMX1, ELN, ZEB1, SEMA3G, CD34, HOXB7, HOXB8, PTPN11, SYT1,
OCA2, TFE3, ROBO1, PCBD1, PDGFRB, FZD10, FLRT2, PTN, IFT88, CITED4, VEGFA, WIF1, EZH2, FOS, CDKN2A, HDAC1, NUSAP1, FABP7, INA, SLC2A4RG, IGF1, BMI1, HOOK1, DVL3, OLFM2,
TGFBR1, MAX, CASP3, GSC2, ITGA4, RBP2, KCNE5, MSI1, MTOR, PRMT8, POU5F1, SSR1, LGI4, HOXD10, CDH13, HSBP1, LRIG1, KDM6B, NMI, FGFR4, MYO1D, PITX3, ELAVL4, ST8SIA4, PDGFB,
RXRA, SNTG1, HOXC6, TSPAN3, RBFOX3, SYNM, NEDD9, CALB2, HOXA6, COL11A1, NR3C1, PRDM5, PDCD11, CNIH2, AKAP12, NUCKS1, IRF6, SEC23A, HMX2, CCT3, RBMXL1, ELK1, PACS1, RUNX1, PMEL,
DSCAM, SCG2, MAGOH, GBX1, DOCK4, LTBP2, SSBP2, MED13, FBLN2, LUM, CNN2, ACTB, NR2F1, VCL, PNN, OSR1, WNT2, ZNF395, SLC2A11, MXD1, LMO4, NOTCH4, MAP3K7, DLX2, WNT5B,
CCND1, AMBN, ST8SIA2, SMAD9, CORO1C, ATOH1, RIC8A, LHX6, WNT10B, FOXA2, MAGOHB, FZD6, SMURF1, NTN1, FLRT3, PTCH2, CDK4, HMX3, EFNB3, ACTG1, SYN1, PDCL3, PTBP3, RARG, BCL2,
S100B, IP6K2, SCX, FGF6, DACT2, EGFR, GPR85, FBN2, RASSF1, UXT, FBLN5, PTK7, CDKN2D, CHST15, CDKN2C, EPHA2, TRH
